Phenotype: CoSA
Species: Danio rerio
Database: ZFIN single-gene phenotypes, by affected structure or process
Description: An interneuron of the spinal cord. CoSA,  have contralateral longitudinal axons that crosses the cord dorsal to the Mauthner neuron and ascends in the dorsal cord.  These neurons are glutamatergic and glycinergic.
Identifier: ZFA:0005176
Synonyms: secondary commissural interneuron
Parent terms: is a spinal cord interneuron
Aspect: zebrafish anatomy

Genes whose perturbation gives this phenotype (3):
- racgap1 (Rac GTPase activating protein 1): (spatial pattern) racgap1<ta52a/ta52a> ZDB-PUB-160625-7
- kif11 (kinesin family member 11): (decreased amount) kif11<hi3112aTg/hi3112aTg> ZDB-PUB-140224-32
- mib1 (MIB E3 ubiquitin protein ligase 1): (increased amount) mib1<ta52b/ta52b> ZDB-PUB-970210-17
